Compound: indole
Species: Homo sapiens
Database: DSigDB
Evidence: text mining of abstracts

Genes named with it (53):
- AATF (apoptosis antagonizing transcription factor): PMID 20632975, 22834977, 22503231, 23719283, 24236981, 24236981
- ACACA (acetyl-CoA carboxylase alpha): PMID 20537533, 24171253, 24143046, 22294493, 20143356, 21589895
- ACHE (acetylcholinesterase (Yt blood group)): PMID 22534665, 22425563, 22834977, 23719283, 24236981, 23263540
- AHR (aryl hydrocarbon receptor): PMID 20936563, 22651823, 23586923, 21722628, 20868228, 24563545
- AKR1B1 (aldo-keto reductase family 1 member B): PMID 23124161, 22131315, 24008121, 20186410, 20880187
- ATP8A2 (ATPase phospholipid transporting 8A2): PMID 20170163, 21080016, 23811197, 24704155, 21351740, 19926830
- BBS9 (Bardet-Biedl syndrome 9): PMID 22715695, 23870880, 23866588, 23388477, 19749029, 23002045
- BCL2 (BCL2 apoptosis regulator): PMID 23137229, 22982119, 20878107, 21747710, 22647552, 22015944
- CASP3 (caspase 3): PMID 23137229, 22794498, 23155229, 24184570, 23470139, 22277074
- CBL (Cbl proto-oncogene): PMID 23265886, 21157612, 21157612, 21482466, 20734309, 24462665
- CBX8 (chromobox 8): PMID 22890203, 22576690, 20383699, 20303263, 20383708, 21310627
- CDKN2A (cyclin dependent kinase inhibitor 2A): PMID 22608522, 23603958, 22320407, 20693412, 22200425
- CDT1 (chromatin licensing and DNA replication factor 1): PMID 21078556, 22507962, 24169315, 21513295, 21513295, 21233217
- CNR1 (cannabinoid receptor 1): PMID 20634067, 21316962, 24471526, 23551277, 24053617, 24053617
- CSN2 (casein beta): PMID 21475590, 23543499, 23291884, 25098562, 24531270, 19897616
- CXCR1 (C-X-C motif chemokine receptor 1): PMID 21182271, 23739720, 22537293, 22220062, 24998636, 22058778
- CYGB (cytoglobin): PMID 23475680, 20354503, 21317374, 22318159, 20008451, 24563460
- CYP2B6 (cytochrome P450 family 2 subfamily B member 6): PMID 23475680, 20408997, 24563460, 21240430, 22393056, 23817788
- CYP2C8 (cytochrome P450 family 2 subfamily C member 8): PMID 22573603, 23030680, 23030680, 23325793, 23325793, 23325793
- DECR1 (2,4-dienoyl-CoA reductase 1): PMID 21233217, 22734697, 21527346, 20519374, 21494745, 23332101
- DLX3 (distal-less homeobox 3): PMID 22626654, 22274708, 22247152, 20472741, 19797360, 23893265
- FES (FES proto-oncogene, tyrosine kinase): PMID 23311903, 22442243, 22642693, 24014462, 20473424, 24992358
- GYPE (glycophorin E (MNS blood group)): PMID 21656528, 22393056, 22393056, 22393056, 22393056, 20007669
- HTR4 (5-hydroxytryptamine receptor 4): PMID 23810425, 24531229, 24531229, 24531229, 24084296, 23542166
- IDO1 (indoleamine 2,3-dioxygenase 1): PMID 21269836, 20361220, 22616860, 23337802, 20421301, 20140689
- IL6 (interleukin 6): PMID 22933147, 23356406, 24456369, 21274876, 21274876, 23656327
- KHSRP (KH-type splicing regulatory protein): PMID 24530031, 24530031, 20069623, 20069623, 24072613
- KSR1 (kinase suppressor of ras 1): PMID 21145393, 24373097, 24966515, 23315267, 24068284, 25052117
- LCN1 (lipocalin 1): PMID 22033355, 23845550, 21485706, 24475338, 24250543, 24624207
- MALAT1 (metastasis associated lung adenocarcinoma transcript 1): PMID 22828791, 20143356, 22806725, 21318390, 24783803, 21983319
- MAOB (monoamine oxidase B): PMID 20674099, 20674099, 24438014, 23569990, 22503231, 22503231
- MAPK3 (mitogen-activated protein kinase 3): PMID 22852809, 20100276, 23259040, 23555785, 21708181, 20699324
- MPO (myeloperoxidase): PMID 21732035, 21318361, 24066578, 23676921, 22000935, 23302102
- NONO (non-POU domain containing octamer binding): PMID 22316150, 25016286, 25016286, 25016286, 23987067, 24405377
- NSG1 (neuronal vesicle trafficking associated 1): PMID 24481501, 19823826, 22307336, 22200425, 21708181
- PHETA1 (PH domain containing endocytic trafficking adaptor 1): PMID 23860845, 24134431, 21968325, 24113511, 22984141, 21124065
- PMP2 (peripheral myelin protein 2): PMID 24220926, 24418690, 21413767, 23899419, 20175508, 21090669
- POLD3 (DNA polymerase delta 3, accessory subunit): PMID 22220815, 20347591, 21592789, 24144360, 24900812, 24835816
- PPIG (peptidylprolyl isomerase G): PMID 23141912, 20303752, 21515053, 22573603, 21146988, 23030680
- PSENEN (presenilin enhancer, gamma-secretase subunit): PMID 24889055, 22522512, 21605210, 20408997, 23204405
- PSMA7 (proteasome 20S subunit alpha 7): PMID 22890203, 21726921, 20348259, 24266880, 23028517, 24014429
- PTGDR2 (prostaglandin D2 receptor 2): PMID 23324405, 24292338, 21316222, 24512187, 24825301, 22651823
- PTGS1 (prostaglandin-endoperoxide synthase 1): PMID 21250752, 21250752, 22796043, 23576314, 23576314, 24053423
- RNASEH2A (ribonuclease H2 subunit A): PMID 23664880, 22643326, 24073601, 24073601, 24073601
- SIGLEC7 (sialic acid binding Ig like lectin 7): PMID 22803661, 22803661, 24704615, 24704615, 22940801
- SLC25A21 (solute carrier family 25 member 21): PMID 21863743, 22561620, 24454955, 20817838, 24505074, 21908680
- SLC52A2 (solute carrier family 52 member 2): PMID 23206859, 21134749, 22104146, 23324405, 23200252, 21945284
- SLC7A1 (solute carrier family 7 member 1): PMID 19797360, 24372511, 19667375, 22169713, 20687347, 21895895
- STAT3 (signal transducer and activator of transcription 3): PMID 22895078, 24456369, 24100507, 23555785, 23756865
- TAS2R62P (taste 2 receptor member 62, pseudogene): PMID 23290050, 23961206, 23332101, 21983319, 24660679
- TP53 (tumor protein p53): PMID 22507962, 22507962, 21410432, 22200425, 21549095, 21549095
- TUBE1 (tubulin epsilon 1): PMID 22576690, 24966024, 23157240, 21344518, 23063401, 24678059
- TYRP1 (tyrosinase related protein 1): PMID 21277206, 24928924, 23811197, 24714742, 22372713, 21722628
